# ZEB2 (zinc finger E-box binding homeobox 2)

Organism: Homo sapiens
Source: ChEA3 tissue library, retina
Content: genes co-expressed with the factor in samples of this tissue

Co-expressed genes (300):
RORB, CSRNP3, ZNF704, ILDR2, FAM184B, MAGI1, KALRN, ADGRL3, PRDM13, TRIM13, SLCO5A1, PHIP, FAT3, ZNF292, TRDMT1, EPHB2, CHD7, FRYL, THSD7A, HES5, LGR4, ZNF385D, PTPRG, FOXP2, TET1,
MEIS1, IGSF9B, BAZ2B, SRGAP3, DST, ARHGEF26, SSBP2, GLI3, TTC21B, WDFY3, UBR5, NBEA, LRP6, FBXW7, PTPRZ1, LHX9, MED13L, DENND11, NOTCH1, ZBTB10, ZNF608, RFX3, ADGRL2, SORCS1, CCDC88A,
STON2, ATF7IP, NEUROG2, CREB1, SOX4, MYB, PTPRD, ADGRB3, AMER2, GRIK2, STAG3, TTC23L, CPSF6, CLVS1, HECTD2, ANKRD20A2P, RGS22, TMTC2, PHF20L1, PCM1, ZBTB37, ASCL1, ZFHX4, EEPD1, NWD2,
PLPPR1, LCORL, PLXNC1, GTF2IRD2B, MOB3B, GRIA4, RIPOR2, NKTR, STOX2, MAB21L1, PGAP1, CNOT2, ZC3H12C, RBM12B, TFDP2, SEMA5A, PDS5B, ZNF454, P2RY1, UBN2, KLF12, NRARP, ANKRD36, BACH2, STAG1,
LRRTM3, STON1, NRXN1, ZSCAN23, PTPRQ, DAPK1, HDAC4, NCAM1, N4BP2, BHLHE22, CRACD, LFNG, EPHA5, ANGPTL1, CXXC4, PURG, SENP7, ZNF354C, PAN3, DPY19L2, PLXNA2, SCN3A, TRIM71, MON2, MVB12B,
GRIP1, TNKS, NHLRC2, EPC2, CNTLN, ARHGAP21, USP47, RP11-1023L17.1, PRRT4, MEGF10, NR2E1, NEUROD4, CENPC, CREBZF, POU2F1, PCDHB12, DLL1, ANKRD36C, CROCCP3, ST18, TUT4, ARID1B, CNOT6L, MPPED2, EMSY,
MYO16, N4BP2L2, ZFP62, QTMAN, ZNF662, SORCS2, HDAC9, SCYL3, ZNF248, ZNF660, PROKR1, SACS, NAA16, NSD3, GRIN3A, AIF1L, KMT2C, ZNF638, SEMA6A, MMP16, FZD5, HEYL, RASGEF1B, CRYBG3, NSD1,
LRRC7, PHF14, MARCKS, SUGT1, ZNF84, LRRTM2, KIAA1958, CLASP2, ZNF596, POU3F2, TRIM33, PLEKHA1, FUT9, KDM5A, RGS12, MSL2, SOX2, PAX6, ADGRV1, SAMTOR, ZNF117, PBX1, HECTD4, GPM6A, ADGRA1,
PTPRO, ANKRD26P4, NIPBL, ACVR2B, CUX2, RP11-183E9.2, DCAF16, ANKRD36B, PCDH9, JAKMIP2, MED28, NR2C2, TRIM24, HECW2, ERV3-1, PCDHB19P, LRRN3, HMX1, FAM110B, P2RY12, KAT6B, FAM13C, PAG1, RASA4B, KANSL1L,
PCDHB3, AKT3, ZNF713, ZEB1, CRB1, RIF1, FAT4, KMT5B, INO80D, H4C6, RP11-768G7.1, ACVR2A, ANKRD10, ZNF250, KMT2A, BTNL2, NRCAM, TOP2B, RPL17P19, RP11-112L18.1, EML4, CEP97, RASA4, TIA1, ATAD2B,
USP6NL, CCDC14, RP11-598O12.1, RP11-524C21.1, DMTF1, ZMYM2, SNAPC3, ART3, GTF2I, THAP12P2, RP11-295P9.13, SNCAIP, FAM117B, TTC14, PCGF3, CTD-2517O10.5, ZNF300P1, CDH12P2, SEMA5B, ZKSCAN7, ZNF678, TDRD6, RP3-403A15.5, MLLT3, PVRIG,
PRDM1, COL2A1, WDR33, SF3B1, AC092835.2, KCNMB4, CNTRL, RP11-204M4.1, MTHFD2L, RP11-195B21.3, SNX13, SREK1, RP11-759A9.2, CELF2, MAPK8, CADPS, C2CD5, SHPRH, RBM5, SECISBP2, ZNF644, PGBD4P3, CEP68, MED23, CAMK4
